generalized epilepsy with febrile seizures plus 9
Drosophila melanogaster, Alliance of Genome Resources disease annotations

A generalized epilepsy with febrile seizures plus that has material basis in heterozygous mutation in STX1B on chromosome 16p11.2.

Identifier: DOID:0111301
Synonyms: GEFS+9; GEFS+, type 9; GEFSP9; generalised epilepsy with febrile seizures plus 9; generalised epilepsy with febrile seizures plus type 9; generalized epilepsy with febrile seizures plus, type 9
Parent terms: is a generalized epilepsy with febrile seizures plus
Evidence codes: IEA electronic annotation

Associated genes (1):
- Syx1A (Syntaxin 1A): implicated via orthology, IEA based on STX1B (Hsa)
